Gene set: Hypochondroplasia
Species: Homo sapiens
Database: Enrichr library Rare Diseases GeneRIF ARCHS4 Predictions
Set type: genes associated with a disease
Resource: https://www.ncbi.nlm.nih.gov/gene/about-generif

Genes (200):
PRRC2B, ORMDL3, MLLT6, NKD1, ABCA2, MARCKSL1, GDI1, DNAJB2, TAOK2, HS6ST1, PLEKHG5, ZSWIM8, NEDD9, AGAP1, ASGR1, ADGRL1, HIPK2, ATN1, ARID3A, OAS3, SRRM2, ARHGAP35, CLDN1, SIN3B, SRCIN1,
PLXNB1, ADAR, RPSAP48, GPRC5B, CXCL10, ARFGAP1, HIP1R, OAS2, FGFR3, CACNG7, ITIH2, IGFBP1, NISCH, RTKN, ERBB3, FGFR1, MST1P2, ZFP36L1, CHD4, PPARA, TF, ZMIZ2, RP4-569D19.5, CADM4, DDR1,
PTK7, NRBP2, CDK18, BPIFB2, LSS, NPIPA1, MLLT1, NECTIN1, SLC22A31, CDC42BPB, MTA1, BRSK1, HTT, IGKV1D-37, CMTR1, SEMA4G, AGT, LENG8, CERS1, SPTBN2, ATXN7L3, SMARCD1, FGFR4, CLSTN3, GTF2I,
SPTAN1, MAPK8IP3, SEPTIN9, SEMA4C, FRAS1, CIC, EVL, NOP9, IGF2, SNRNP70, MX1, SYNGAP1, HNRNPUL2, MTSS2, GPT2, AFDN, ACAP3, IGDCC3, SKI, DUSP8, WDR82, GPC3, A2M, NOTUM, NLGN2,
SOX2, GABBR1, VAV2, MINK1, BRSK2, ATXN2L, C2orf72, SHISA3, VANGL2, PLEKHH1, NEO1, RERE, FOXP4, ATRN, PLEKHB1, ASXL1, SERPIND1, SEZ6L2, FAM131B, LMTK3, SLC13A5, MEGF8, CAMSAP3, ZMYM3, TRRAP,
SH3GLB2, DNASE1, PBX2, TEAD2, PEG3, RP5-1187M17.10, EPB41L1, DDX17, WNK2, HNRNPA3, MAVS, FAM171A1, SYMPK, UPF1, PPFIA3, SBF1, ZC3H7B, SREBF2, B4GALNT4, MYRF, DVL3, DAB2IP, SERPINF2, COL4A5, GNB1,
DYNC1LI2, ILF3, PTPRS, RP11-38O23.4, KHNYN, CELSR2, DYNLL2, TLE5, PTMS, BAZ2A, NR2F1, PRR12, KDM5C, KHSRP, FBXO2, RNF44, DUSP9, PKD1, LSM14B, BTBD2, SDC3, COL27A1, KAT2A, FUS, SLC25A23,
PRRC2A, OLFM2, RALGDS, ACIN1, COL18A1, ARHGEF25, FBN3, CSNK1E, TCF3, SMO, AHSG, EFS, SHC2, RP11-958N24.1, OBSL1, FMNL2, RCOR2, FBXL19, SOX9, CRB2, COL4A6, TNPO2, SLC6A8, SGSM2, LLGL1
